Organism: Homo sapiens
Source: GenCC gene-disease validity submissions

Genes (1):
- ME2 (malic enzyme 2): limited (autosomal recessive, PanelApp Australia) PMID:39401966

Disease: inborn disorder of energy metabolism
Identifier: MONDO:0019243
